# negative regulation of opsin-mediated signaling pathway

Organism: Homo sapiens
Source: Gene Ontology annotations
Aspect: biological process
Evidence codes: IC inferred by curator; IDA direct assay; IMP mutant phenotype

The process of restoring the photoreceptor cell to its unexcited state after termination of the stimulus (photon).

Genes annotated directly (4):
- GRK1 (G protein-coupled receptor kinase 1): involved in, IMP (part of desensitization of G protein-coupled receptor signaling pathway; part of photoresponse recovery) PMID:12601058; IMP (part of desensitization of G protein-coupled receptor signaling pathway) PMID:12601058; IC (part of desensitization of G protein-coupled receptor signaling pathway; part of photoresponse recovery) PMID:15946941
- SAG (S-antigen visual arrestin): involved in, IC (part of desensitization of G protein-coupled receptor signaling pathway; part of photoresponse recovery) PMID:26200343
- ARR3 (arrestin 3): involved in, IMP (part of desensitization of G protein-coupled receptor signaling pathway; part of photoresponse recovery) PMID:37268727
- GRK7 (G protein-coupled receptor kinase 7): involved in, IMP (part of desensitization of G protein-coupled receptor signaling pathway; part of photoresponse recovery) PMID:12601058; IDA PMID:15773913

Identifier: GO:0016059
Parent terms: is a regulation of opsin-mediated signaling pathway; is a negative regulation of response to external stimulus; is a negative regulation of G protein-coupled receptor signaling pathway
Regulates: negatively regulates G protein-coupled opsin signaling pathway
